Set: mmu-miR-105
Species: Mus musculus
Database: Enrichr library miRTarBase 2017
Set type: experimentally supported targets of a microRNA
Resource: http://mirtarbase.mbc.nctu.edu.tw/

Genes (69):
- Mmab (methylmalonic aciduria (cobalamin deficiency) cblB type homolog (human))
- Ifngr2 (interferon gamma receptor 2)
- Eif1ad (eukaryotic translation initiation factor 1A domain containing)
- Dkc1 (dyskeratosis congenita 1, dyskerin)
- Gabpb1 (GA repeat binding protein, beta 1)
- Asxl2 (ASXL transcriptional regulator 2)
- Stxbp4 (syntaxin binding protein 4)
- Emc8 (ER membrane protein complex subunit 8)
- Cd300a (CD300A molecule)
- Cntn2 (contactin 2)
- Fbxl3 (F-box and leucine-rich repeat protein 3)
- Camk4 (calcium/calmodulin-dependent protein kinase IV)
- Coa5 (cytochrome C oxidase assembly factor 5)
- Gad2 (glutamic acid decarboxylase 2)
- Acat1 (acetyl-Coenzyme A acetyltransferase 1)
- Luc7l2 (LUC7-like 2 (S. cerevisiae))
- Tmem245 (transmembrane protein 245)
- Grm1 (glutamate receptor, metabotropic 1)
- Nol10 (nucleolar protein 10)
- Mpp7 (membrane protein, palmitoylated 7 (MAGUK p55 subfamily member 7))
- Tmlhe (trimethyllysine hydroxylase, epsilon)
- Ptprg (protein tyrosine phosphatase receptor type G)
- Slc6a2 (solute carrier family 6 (neurotransmitter transporter, noradrenalin), member 2)
- Ddx11 (DEAD/H box helicase 11)
- Mc1r (melanocortin 1 receptor)
- Mob4 (MOB family member 4, phocein)
- Hpgds (hematopoietic prostaglandin D synthase)
- Anapc16 (anaphase promoting complex subunit 16)
- Hyal1 (hyaluronoglucosaminidase 1)
- Usp45 (ubiquitin specific petidase 45)
- Tns4 (tensin 4)
- Tprkb (Tp53rk binding protein)
- Hecw1 (HECT, C2 and WW domain containing E3 ubiquitin protein ligase 1)
- Mau2 (MAU2 sister chromatid cohesion factor)
- Ankrd37 (ankyrin repeat domain 37)
- Pwwp2a (PWWP domain containing 2A)
- Edn1 (endothelin 1)
- Adarb1 (adenosine deaminase, RNA-specific, B1)
- Nfatc3 (nuclear factor of activated T cells, cytoplasmic, calcineurin dependent 3)
- Magt1 (magnesium transporter 1)
- Glyctk (glycerate kinase)
- Abl2 (ABL proto-oncogene 2, non-receptor tyrosine kinase)
- C8ORF34
- Pik3c2a (phosphatidylinositol-4-phosphate 3-kinase catalytic subunit type 2 alpha)
- Nhlrc2 (NHL repeat containing 2)
- Chek2 (checkpoint kinase 2)
- Ca5b (carbonic anhydrase 5B)
- Ogdh (oxoglutarate (alpha-ketoglutarate) dehydrogenase (lipoamide))
- Ercc4 (excision repair cross-complementing rodent repair deficiency, complementation group 4)
- Nav1 (neuron navigator 1)
- Rasal2 (RAS protein activator like 2)
- Elf1 (E74 like ETS transcription factor 1)
- Npy1r (neuropeptide Y receptor Y1)
- Chic1 (cysteine-rich hydrophobic domain 1)
- Trim56 (tripartite motif-containing 56)
- Mpv17 (MpV17 mitochondrial inner membrane protein)
- Agtrap (angiotensin II, type I receptor-associated protein)
- Ceacam18 (CEA cell adhesion molecule 18)
- Lpl (lipoprotein lipase)
- Chrnb4 (cholinergic receptor, nicotinic, beta polypeptide 4)
- Map3k12 (mitogen-activated protein kinase kinase kinase 12)
- Cxcl11 (chemokine (C-X-C motif) ligand 11)
- Kif5b (kinesin family member 5B)
- Auts2 (autism susceptibility candidate 2)
- Mtif2 (mitochondrial translational initiation factor 2)
- Samd8 (sterile alpha motif domain containing 8)
- Serpinf2 (serine (or cysteine) peptidase inhibitor, clade F, member 2)
- Ybey (ybeY metallopeptidase)
- Glrx2 (glutaredoxin 2)
